Organism: Gallus gallus
Source: Gene Ontology annotations
Aspect: biological process
Evidence codes: IEA electronic annotation

Genes annotated directly (2):
- LRRK2 (leucine rich repeat kinase 2): involved in, IEA
- CBLN1 (cerebellin 1 precursor): involved in, IEA

GO term: negative regulation of excitatory postsynaptic potential
Any process that prevents the establishment or decreases the extent of the excitatory postsynaptic potential (EPSP) which is a temporary increase in postsynaptic potential due to the flow of positively charged ions into the postsynaptic cell. The flow of ions that causes an EPSP is an excitatory postsynaptic current (EPSC) and makes it easier for the neuron to fire an action potential.
Identifier: GO:0090394
Synonyms: negative regulation of excitatory post-synaptic membrane potential; reduction of excitatory postsynaptic membrane potential
Parent terms: is a negative regulation of biological process; is a modulation of excitatory postsynaptic potential
Regulates: negatively regulates excitatory postsynaptic potential
